Gene set: Lung v1-L2-Alveolar Epithelial Type 2
Species: Homo sapiens
Database: Enrichr library Azimuth 2023
Set type: marker genes of a cell type
Resource: https://azimuth.hubmapconsortium.org/

Genes (9):
- ABCA3 (ATP binding cassette subfamily A member 3)
- CLDN1 (claudin 1)
- GPRC5A (G protein-coupled receptor class C group 5 member A)
- MAP7D1 (MAP7 domain containing 1)
- SFTPA1 (surfactant protein A1)
- SFTPA2 (surfactant protein A2)
- SFTPB (surfactant protein B)
- SFTPD (surfactant protein D)
- SLC34A2 (solute carrier family 34 member 2)
